# Bone Marrow-monocyte

Organism: Homo sapiens
Source: Enrichr library Tabula Sapiens
Set type: marker genes of a cell type
Resource: https://tabula-sapiens-portal.ds.czbiohub.org/

Genes (100):
RPL29, LYZ, FAU, RPL15, MT-CO3, GAPDH, S100A4, TPT1, RPL37A, RPL41, RPL7A, RPS13, RPS27, RPL26, CTSS, LGALS1, PTMA, RPL13A, EREG, RPS2, RPL11, RPL18, MT-ND4, RPLP2, EEF1A1,
RPS9, FTL, RPS21, RPL8, RPL28, RPL19, RPL18A, MT-ND1, RPS7, RPS24, RPS11, CXCL8, MNDA, RPS3A, RPL30, UBA52, RPS23, MT-CYB, VIM, RPS26, OAZ1, RPLP1, RPL12, FTH1, RPS8,
MT-ND3, AIF1, RPL35A, ANXA1, RPS15, RPS3, CD163, MT-CO1, RPS14, HLA-B, MT-ND2, RPS6, VCAN, RPL37, RPS28, RPS27A, TXNIP, ACTG1, MT-CO2, RPS4X, CST3, FOS, PABPC1, TMSB4X, MT-ND5,
RPS15A, SRGN, RPS19, MT-ATP6, CD74, S100A8, B2M, RPL21, TMSB10, RPL6, SH3BGRL3, RPL34, RPL39, RPL32, S100A12, S100A6, IL1R2, S100A10, KLF6, RPS18, JUN, NFKBIA, S100A9, RPL38, RPS29
